Organism: Homo sapiens
Source: MSigDB 2026.2.Hs, GO biological process

Members (8):
CTF1, IL6ST, JAK1, JAK2, LIFR, OSM, OSMR, STAT3

Gene set: GOBP_ONCOSTATIN_M_MEDIATED_SIGNALING_PATHWAY
oncostatin-M-mediated signaling pathway
Exact source: GO:0038165
